generation of precursor metabolites and energy
Escherichia coli K-12, Gene Ontology annotations

The chemical reactions and pathways resulting in the formation of precursor metabolites, substances from which energy is derived, and any process involved in the liberation of energy from these substances.

Identifier: GO:0006091
Parent terms: is a metabolic process
Child terms with annotated genes: glycolytic process (15); NADPH regeneration (14); pentose-phosphate shunt, non-oxidative branch (9); energy derivation by oxidation of organic compounds (158); electron transport chain (91)
Aspect: biological process
Evidence codes: IBA biological aspect of ancestor; IDA direct assay; IEA electronic annotation

Genes annotated directly (5):
- eutQ (putative ethanolamine utilization acetate kinase EutQ): involved in, IBA
- fumA (fumarase A): involved in, IEA
- fumB (fumarase B): involved in, IEA
- pntB (pyridine nucleotide transhydrogenase subunit beta): involved in, IEA
- rhmD (L-rhamnonate dehydratase): involved in, IDA PMID:18754693

Further genes annotated to more specific terms (177):
aceF aceK acnA acnB adhE AllF alsE appB appC aspA bisC ccp creC cybB cydA cydB cydX cyoA cyoB cyoC cyoD dcuA dcuB dcuC dcuD
dld dmsA dmsB dmsC eno erpA fbaA fdhF fdnG fdnH fdnI fdoG fdoH fdoI fdx fnr focA focB frdA frdB frdC frdD fumC gapA gldA
glgA glgB glgC glgP glgX glk glpA glpB glpC glpD gltA gnd gpmA gpmM hyaA hyaB hyaC hybA hybB hybO hycB hycC hycD hycE hycF
hycG hyfB hyfC hyfD hyfE hyfF hyfG hyfH hyfI icd ldhA lldD lpd malP malQ mdh mqo napA napB napC narG narH narI narV narY
narZ ndh nrfA nrfB nrfC nrfD nuoA nuoB nuoC nuoE nuoF nuoG nuoH nuoI nuoJ nuoK nuoL nuoM nuoN pfkA pfkB pgi pgk pgl pntA
ppc prpC prpD pykA pykF ratA rpe rpiA rpiB rsxA rsxB rsxC rsxD rsxE rsxG sad sdhA sdhB sdhC sdhD sgcE sucA sucB sucC sucD
talA talB tdcD tktA tktB torA torC torS torT torY torZ tpiA ttdA ubiE yahF ybhJ yceJ ydbK ydhU yjjI ynfE ynfF ynfG ynfH yodB
ytjC zwf
